Guanine-nucleotide dissociation stimulator, CDC24, conserved site
Homo sapiens, Harmonizome dataset InterPro Predicted Protein Domain Annotations

Link: https://www.ebi.ac.uk/interpro/entry/IPR001331
Set type: protein domain
Association: protein-protein domain associations by sequence similarity to domain signatures
Measurement: association by computational motif search

Genes (21):
- ABR (ABR activator of RhoGEF and GTPase)
- ARHGEF12 (Rho guanine nucleotide exchange factor 12)
- ARHGEF3 (Rho guanine nucleotide exchange factor 3)
- ARHGEF5 (Rho guanine nucleotide exchange factor 5)
- ARHGEF7 (Rho guanine nucleotide exchange factor 7)
- BCR (BCR activator of RhoGEF and GTPase)
- DNMBP (dynamin binding protein)
- ECT2 (epithelial cell transforming 2)
- ITSN1 (intersectin 1)
- LOC101930241
- MCF2 (MCF.2 cell line derived transforming sequence)
- MCF2L (MCF.2 cell line derived transforming sequence like)
- NET1 (neuroepithelial cell transforming 1)
- PREX1 (phosphatidylinositol-3,4,5-trisphosphate dependent Rac exchange factor 1)
- PREX2 (phosphatidylinositol-3,4,5-trisphosphate dependent Rac exchange factor 2)
- RASGRF1 (Ras protein specific guanine nucleotide releasing factor 1)
- TIAM1 (TIAM Rac1 associated GEF 1)
- TIAM2 (TIAM Rac1 associated GEF 2)
- VAV1 (vav guanine nucleotide exchange factor 1)
- VAV2 (vav guanine nucleotide exchange factor 2)
- VAV3 (vav guanine nucleotide exchange factor 3)
